Relations of Homo sapiens PRKCH in MSigDB transcription factor motif sets, through Pathway Commons

PRKCH has its expression controlled by CREB1; ETS2; FOXF2; HAND1; MAX; MAZ; MYC; OR5I1; PAX2; POU1F1; SOX9; SP3; STAT4; TCF3; TFCP2; VDR; VSX1.